Organism: Homo sapiens
Source: Harmonizome dataset CCLE Cell Line Proteomics
Set type: cell line
Association: gene-cell line associations by differential expression of genes across cell lines
Measurement: protein expression by mass spectrometry

Genes (318):
TRAPPC6B, PDZD8, GPRC5C, METTL2B, NR3C2, SETD1A, PPM1H, EMC6, SIAH1, MED13, MLLT11, PGPEP1, DAGLB, ARHGAP32, SBNO1, NAXD, PARS2, PHF21A, UQCC6, PRR12, SNRPD1, WDR26, BCL3, POLDIP2, SH3BP2,
TRIM65, ZNF148, PML, LZTR1, GDAP1, CACTIN, PLAUR, TSPYL5, SPC24, ZDHHC17, BRD1, NOTCH1, GCC1, AMACR, FAM89A, VPS13A, RPS2, ZFYVE21, MAN1A2, RAB9B, SMYD4, ALG11, PRKD2, AIMP1, GMEB2,
PPDPF, PPIC, C15orf40, SMYD5, TOMM40L, CYB5R4, ACOX3, PRUNE2, HNRNPDL, TRIM41, FKRP, CTNNBIP1, POU2F1, FLRT3, EBNA1BP2, ANKRD52, VPS26C, CAMKK2, DICER1, CTNNA1, BPNT1, SLC25A26, RPL13A, RERE, RNF2,
RAB11FIP5, SDF2L1, NHLRC3, COPA, CDIPT, NDUFS4, PNN, PLP2, UCHL5, MRGBP, DDX1, AP3B1, MUS81, SCP2, RHOJ, LSM7, FKBP8, NCAPH2, HSCB, IPO5, SLC41A3, FEZ2, EPDR1, PHLDB3, SRPRB,
ABL2, LOXL4, MAD2L1, ATP2B4, BZW1, RTCB, HAGHL, XTBD1, ANAPC10, STX7, LAMA4, RAB20, AMH, KIAA0319L, LACTB2, HNRNPK, JADE1, MIA2, KLHL11, GMFG, PNMA1, RSBN1L, CSNK1G3, WWP2, PSMD2,
MPZL1, ZFTRAF1, EIF2AK3, TBC1D10B, CRYBG1, LARP4B, CUEDC1, NUDT4, PSAT1, ABCB1, RAB25, LPCAT2, MICU1, LTAP1, ECHS1, NIN, CASP8, ANKRD11, LYRM7, CRK, SPPL2A, COX17, TOR1AIP1, ATL3, HDLBP,
NECAP2, CGREF1, PRRC1, NUDT12, MKRN1, CLSTN3, ZCCHC9, WDR81, RAP1GDS1, PFN1, HLA-A, GINS3, EIF6, GSR, BHMT, TIMM17A, ZNF511, FAM241B, STX2, TJP1, H2BC11, C12orf57, COMMD3-BMI1, LIN54, PDHA1,
CEP192, ATE1, NTAN1, PSMA6, NCBP3, LMNB2, CAND1, FXR1, PCIF1, ACAD11, SUCLG1, CAPRIN1, RARS1, VAMP3, PSEN1, OFD1, TLR3, SF3B2, ORC5, KLK6, TP53I11, PCDHGC4, TRIP12, BLTP3B, CSRP2,
KRT9, TOP2B, TFDP1, UQCRC2, POM121, MXRA7, MTA1, TXNL4B, SIAE, RAB6C, SLC30A9, KDM3A, WDR19, CEP295, KIRREL1, DTWD2, PDE3B, LYPLAL1, POC1B-GALNT4, COX7C, HDIP1, ZC3H14, YEATS2, APEX1, ACP2,
ANAPC2, CXCR4, NAGLU, SSBP1, IGF2BP3, KLC1, RBMS3, PCBP2, ZNF8, STAG2, RPA3, ZSCAN18, FKBP9, LIN7A, GGNBP2, KMT2A, COPZ2, MORF4L1, WIZ, LRP8, RAB4B, TRPT1, H3-3A, OTUD4, GTF3C2,
NSD2, SEC24C, SAP30, SFXN5, SPC25, MRPL35, WASL, AGO3, CPA4, RFC5, HOOK1, IKBIP, ZFYVE26, THEM6, PPP5C, AFG1L, CHMP2A, BCAS1, NUP155, ERAP2, SKA2, PLPBP, MYO10, ZNF217, EIF3C,
SHTN1, ITSN1, PROS1, FN3KRP, BIN1, HIRIP3, DAP3, ASPH, CPLX2, SAP30L, SERPINA3, PTCD2, IGF2BP2, TBC1D22B, MCCC1, FAT3, C7orf25, KAT7, SLC43A2, MFSD11, GDF1, RCOR2, ALDH7A1, RIDA, DBNL,
LDLR, ALG12, PANK2, HEXB, MRPL42, LYRM4, TBCE, MUL1, IDUA, TUFT1, ARRDC1, CDH1, TOP3A, POMGNT1, EHD4, STX12, NNT, TAF10

Set: COV362_OVARY
High-Grade Serous Ovarian Cancer cell line (Cancer Cell Line Encyclopedia)
Link: https://depmap.org/portal/cell_line/COV362_OVARY
